# 17115125-SuppTable2

Organism: Homo sapiens
Source: Harmonizome dataset GeneSigDB Published Gene Signatures
Set type: PubMedID
Association: gene-PubMedID associations by PubMedID of publication reporting gene signature
Measurement: association by data aggregation

Genes (124):
SEC14L3, SPDEF, CNOT2, SNX29P2, BMPER, ZNF423, OSGIN1, DTNA, TALDO1, ALDH7A1, MMP7, GADD45B, GRIK2, PURG, CPSF6, KRAS, LHX6, CYP4F3, SRSF11, SRPX2, UCHL1, TOX, UBTF, UGT1A1, G0S2,
MSMB, DUSP5, CABYR, RBMY2DP, HGD, FTH1, TXNRD1, RHOD, IFNAR2, ABCC3, FMOD, ALDH3A1, ABHD2, SLC18A2, CAT, CSGALNACT1, CNN3, CCL20, PLK2, CYP1B1, SAA1, SRD5A1, AKR1C3, SLC29A1, DNAH3,
TOP2A, FGFR2, ENTPD5, CBR1, CX3CL1, CXCL3, ADGRF1, ADH7, SECISBP2L, DRD1, CRISP3, LY6D, CYRIA, MOG, NME7, AKR1C2, GAD1, IDS, ANGPT1, NKTR, CXCL8, GRP, STATH, CYP1A1, AKR1C1,
SLC35E2A, LTF, CNGB1, APOL2, RABGAP1L, CYP4F11, MGP, MUC5AC, MYC, CKB, CCNA1, GPX2, RPL31, TKT, IL33, SLC9A1, CLDN10, SPAG4, POLRMT, DNAJB12, SLC7A11, VGLL1, SOCS2, PCSK6, FEZ2,
SORBS1, SUB1, CDKN1C, SOSTDC1, SERPINB4, MALT1, PLG, SUN1, SLC25A36, HTATIP2, ME1, PRMT2, AKR1B10, PIR, SNORA21, TCF4, NQO1, KIZ, BDNF, PBX1, PIK3CB, CBR3, TMEM47, AZI2

Study: PMID:17115125
Link: http://genesigdb.org/genesigdb/signaturedetail.jsp?signatureId=17115125-SuppTable2
